# GO0015180 l alanine transmembrane transporter activity

Organism: Mus musculus
Source: miEAA, miRWalk GO mature

microRNAs (7):
mmu-miR-17-5p, mmu-miR-26a-5p, mmu-miR-136-5p, mmu-miR-15a-5p, mmu-miR-19b-3p, mmu-miR-9-5p, mmu-miR-297a-5p
